# floor plate development

Organism: Danio rerio
Source: ZFIN single-gene phenotypes, by affected structure or process
Aspect: biological process

The progression of the floor plate over time from its initial formation until its mature state.

Genes whose perturbation gives this phenotype (1):
- smo (smoothened, frizzled class receptor): (decreased process quality) smo<b641/b641> (AB) ZDB-PUB-010927-3

Further genes annotated to more specific terms (10):
noto, gli2a, gli2b, dharma, gli1, stk36, mib1, dzip1, nkx2.2a, foxh1

Identifier: GO:0033504
Parent terms: is a animal gross anatomical part developmental process; part of neural tube development
Child terms with annotated genes: floor plate morphogenesis (11)
